Set: SNU-886
Species: Homo sapiens
Database: Enrichr library DepMap CRISPR GeneDependency CellLines 2023
Set type: genes whose CRISPR knockout reduces the fitness of a cancer cell line
Resource: https://depmap.org/

Genes (384):
AARSD1, AASDHPPT, ABHD15, ABHD17A, ACACA, ACD, ADAT2, AHCYL1, AIFM1, AKAP8L, AKIRIN1, ALDOC, ALG10B, ALG8, AMBRA1, ANAPC13, ANP32E, AQP7, ARF6, ARL10, ARPC2, ASPM, ATP23, ATP5MC1, ATP5MG,
B4GALT3, BAP1, BARD1, BBLN, BLTP2, BRAT1, BRCA2, BRD2, BRK1, BRMS1, BSN, BTBD17, C17orf58, C1orf122, C1orf56, C22orf39, C5orf15, CACNB3, CAND1, CARD10, CASC3, CCDC22, CCDC6, CCNF, CDC25B,
CDK2AP2, CDK5RAP3, CEP131, CHKA, CHMP1A, CHTF18, CHTF8, CHTOP, CKS2, CLK2, COG2, COG5, COMMD3, COMMD5, COPRS, CRK, CSNK2A1, CTBP2, CTDNEP1, CTRB2, CUL2, CYP27B1, DAXX, DEFB129, DEPDC5,
DET1, DLG5, DLST, DNLZ, DPY30, DRAP1, DROSHA, DUXA, DYNC1LI1, DYNC1LI2, EEFSEC, EGFR, EGLN1, EHMT2, EIF3K, EIF5AL1, ELAVL1, ELMO2, EMC8, ENO1, ENSA, EPN3, ERCC6L, EXT1, EXTL3,
FADD, FAF2, FAM229A, FAM50A, FAM89B, FANCE, FAR2, FASN, FERMT2, FGFR1, FOSL1, FOSL2, FOXA2, FZR1, GANAB, GGNBP2, GLRX3, GMNN, GNB1, GNB2, GOLGA6B, GOLGA8N, GOT2, GPAT2, GPI,
H2AC8, H2BC3, H3-3B, HAP1, HAPLN2, HEATR3, HECTD1, HES3, HES7, HID1, HIKESHI, HNF1B, HNRNPA1, HSD17B12, HSP90AA1, HSPB9, ICMT, IER3, IHO1, ILK, ING2, INTS10, IRF2BP2, ISCA1, ITGAV,
ITGB3, ITGB5, JMJD6, KATNB1, KCNK7, KCTD10, KDM8, KIAA1143, KIF2C, KIFC1, KMT2D, KPNA2, KRT33A, KRTAP4-3, KRTAP9-6, LAGE3, LARP6, LDLR, LEMD2, LEMD3, LENG1, LGALS3BP, LIMS2, LIN54, LLPH,
LRCH3, LRRC37A3, LSM12, LUC7L2, MARCHF5, MARK2, MCMBP, MEAF6, MED10, MED19, MED7, METTL1, MIPEP, MLX, MPHOSPH6, MRE11, MRPL17, MRPS30, MRPS7, MS4A10, MT1F, MT2A, MTF1, MYEOV, MYG1,
MYRF, MZT2A, NAF1, NAGLU, NCOA4, NCOA6, NDE1, NDST1, NDUFA2, NDUFA9, NFATC2IP, NFE2L2, NISCH, NKAPD1, NME2, NSMCE1, NSMCE2, NSMCE4A, NUDT16L1, ODR4, OLA1, OR1D5, OR4N2, OR7G2, OS9,
OST4, OTOP2, PAK2, PC, PCGF5, PCNX3, PDCD5, PDCL, PDCL3, PDS5A, PFDN4, PGLS, PIGC, PIGS, PIK3R4, PITPNM1, PLEKHM1, PNKP, POGZ, POLE3, POM121, POT1, PPL, PPP1CC, PPP2R5C,
PPP6R3, PRDM10, PROCA1, PSMG1, PTK2, PTPN1, PTTG1, PYURF, RAB10, RAB6A, RAB7A, RASA4, RDM1, RELA, RGP1, RGPD4, RHOA, RHOF, RHPN1, RNF168, RNF31, RNF40, RRAGC, RSAD1, SAMD4B,
SAP130, SCG5, SCNM1, SCYL1, SEPSECS, SETDB1, SETX, SLC25A1, SLC35B2, SLC39A10, SLC3A2, SLC4A1AP, SLF2, SMARCA4, SMG8, SMIM3, SOS1, SOWAHC, SPAG5, SPTSSA, SQSTM1, SREBF1, SRRM2, SSBP3, SSR3,
STK11, STN1, STUB1, SUZ12, SVBP, SYNCRIP, SZT2, TADA2A, TAF3, TAFAZZIN, TBC1D28, TBL1XR1, TCERG1, TEAD1, TEN1, TEPSIN, TFAP4, TGIF1, THAP12, THAP5, THOC6, TLCD1, TLN1, TLX3, TM9SF2,
TMEM165, TMEM216, TMEM240, TNFRSF8, TNPO1, TOR4A, TOX4, TP53BP1, TPRKB, TRAF7, TRIM43, TRIM61, TRIO, TRMT61A, TSEN34, TSPYL5, TSTD1, TUBB4B, TUSC2, TWF1, TXNDC17, TXNRD1, UBA5, UBE2A, UBE2S,
UBE2V1, UBE2Z, UBE3D, UCHL5, UFM1, UMPS, UQCC1, UVRAG, VEZF1, VMA21, VOPP1, VPS29, VPS35L, VPS4A, WAC, WARS2, WASHC2C, WASHC5, WDR4, WDR73, WWTR1, XYLT2, YAP1, YEATS2, ZACN,
ZBED4, ZBTB7A, ZC3H13, ZC3H3, ZFC3H1, ZFP36L1, ZFX, ZNHIT1, ZSCAN10
